Organism: Homo sapiens
Source: singleCellBase
Tissue: Brain

Markers, PMID 32976764 (1):
- MAP2 (microtubule associated protein 2)

Cell type: Dendritic cells, Brain
Subtypes: Mature neuronal dendritic cells
Papers: Electrophysiological Maturation of Cerebral Organoids Correlates with Dynamic Morphological and Cellular Development
